PTK2 family tyrosine kinases
Homo sapiens, HGNC gene groups

Identifier: HGNC group 1644
Parent terms: subgroup of Non-receptor tyrosine kinases

Members (2):
- PTK2B (protein tyrosine kinase 2 beta)
- PTK2 (protein tyrosine kinase 2)
